# androgen insensitivity syndrome

Organism: Xenopus tropicalis
Source: Alliance of Genome Resources disease annotations
Evidence codes: IEA electronic annotation

A disorder of sexual development that is characterized by the inability of the cell to respond to androgens in individuals with a karyotype of 46,XY resulting in female physical traits but male genetic makeup.

Associated genes (3):
- ar (androgen receptor): implicated via orthology, IEA based on AR (Hsa), Ar (Mmu) | marker via orthology, IEA based on Ar (Rno)
- fkbp4 (FKBP prolyl isomerase 4): implicated via orthology, IEA based on Fkbp4 (Mmu)
- kat7 (lysine acetyltransferase 7): marker via orthology, IEA based on KAT7 (Hsa)

Identifier: DOID:4674
Synonyms: AIS; androgen insensitivity syndromes; androgen receptor deficiency; Androgen Resistance Syndrome; androgen resistance syndromes; AR Deficiencies
Parent terms: is a X-linked monogenic disease; is a disorder of sexual development; is a syndrome; is a 46, XY Disorders of Sex Development
Child terms with annotated genes: partial androgen insensitivity syndrome (1)
